Curated Gene Ontology annotations of one organism
Evidence codes: EXP inferred from experiment; IDA direct assay; IMP mutant phenotype; ISS sequence or structural similarity

carbohydrate catabolic process (biological process, GO:0016052)
- rspA (D-galactonate dehydratase family member RspA): involved in, IDA PMID:24697546

ectoine catabolic process (biological process, GO:0042400)
- doeC (Aspartate-semialdehyde dehydrogenase (Non-phosphorylating)): involved in, IMP PMID:20849449
- doeA (Ectoine hydrolase): involved in, IMP PMID:20849449
- doeD (Diaminobutyrate--2-oxoglutarate transaminase): involved in, IMP PMID:20849449
- doeB (N-alpha-acetyl-L-2,4-diaminobutyric acid deacetylase): involved in, IMP PMID:20849449

2-oxoglutarate-dependent dioxygenase activity (molecular function, GO:0016706)
- ectD (Ectoine dioxygenase): enables, IDA PMID:24714029

L-2,4-diaminobutyrate:2-oxoglutarate transaminase activity (molecular function, GO:0045303)
- doeD: enables, IDA PMID:20849449

L-alanine dehydrogenase (NAD+) activity (molecular function, GO:0000286)
- ald (Alanine dehydrogenase): enables, EXP PMID:28081159

L-glutamate dehydrogenase (NAD+) activity (molecular function, GO:0004352)
- gdh (NAD-specific glutamate dehydrogenase): enables, EXP PMID:28081159

diphosphate-fructose-6-phosphate 1-phosphotransferase activity (molecular function, GO:0047334)
- pfp (Pyrophosphate--fructose 6-phosphate 1-phosphotransferase): enables, EXP PMID:28081159

gluconate dehydratase activity (molecular function, GO:0047929)
- rspA: enables, IDA PMID:24697546

glutamate synthase (NADPH) activity (molecular function, GO:0004355)
- gltB (Glutamate synthase [NADPH] large chain): enables, EXP PMID:28081159
- gltD (Glutamate synthase [NADPH] small chain): enables, EXP PMID:28081159

hydrolase activity, acting on carbon-nitrogen (but not peptide) bonds, in cyclic amides (molecular function, GO:0016812)
- doeA: enables, IDA PMID:20849449

hydrolase activity, acting on carbon-nitrogen (but not peptide) bonds, in linear amides (molecular function, GO:0016811)
- doeB: enables, IDA PMID:20849449

iron ion binding (molecular function, GO:0005506)
- ectD: enables, IDA PMID:24714029

magnesium ion binding (molecular function, GO:0000287)
- rspA: enables, IDA PMID:24697546

malate dehydrogenase (decarboxylating) (NADP+) activity (molecular function, GO:0004473)
- maeB (NADP-dependent malic enzyme): enables, EXP PMID:28081159

mannonate dehydratase activity (molecular function, GO:0008927)
- rspA: enables, IDA PMID:24697546

oxidoreductase activity, acting on the aldehyde or oxo group of donors, NAD or NADP as acceptor (molecular function, GO:0016620)
- doeC: enables, IDA PMID:20849449

serine-type endopeptidase activity (molecular function, GO:0004252)
- mucD (Probable periplasmic serine endoprotease DegP-like): enables, ISS

cell outer membrane (cellular component, GO:0009279)
- hopP (Major outer membrane protein): located in, EXP PMID:15162397

cytoplasm (cellular component, GO:0005737)
- doeA: located in, IDA PMID:20849449
- doeB: located in, IDA PMID:20849449

outer membrane-bounded periplasmic space (cellular component, GO:0030288)
- mucD: located in, ISS

Organism: Halomonas elongata DSM 2581
